GO term: phospholipase C-activating dopamine receptor signaling pathway
Species: Canis lupus familiaris
Database: Gene Ontology annotations
Description: A phospholipase C-activating receptor G protein-coupled receptor signaling pathway initiated by dopamine binding to its receptor on the surface of a target cell, and ending with the regulation of a downstream cellular process, e.g. transcription.
Identifier: GO:0060158
Parent terms: is a phospholipase C-activating G protein-coupled receptor signaling pathway; is a G protein-coupled dopamine receptor signaling pathway
Aspect: biological process
Evidence codes: IBA biological aspect of ancestor; IEA electronic annotation

Genes annotated directly (3):
- GNA11 (G protein subunit alpha 11): involved in, IBA; IEA
- GNA14 (G protein subunit alpha 14): involved in, IBA; IEA
- GNA15 (G protein subunit alpha 15): involved in, IBA; IEA

Genes annotated directly: involved in, IEA (4):
- DRD2 (dopamine receptor D2)
- DRD1 (dopamine receptor D1)
- DRD4 (dopamine receptor D4)
- DRD3 (dopamine receptor D3)
